Organism: Bos taurus
Source: Gene Ontology annotations
Aspect: biological process
Evidence codes: IBA biological aspect of ancestor; IEA electronic annotation; ISS sequence or structural similarity

Genes annotated directly (2):
- CYLD (CYLD lysine 63 deubiquitinase): involved in, IBA
- ITPK1 (inositol-tetrakisphosphate 1-kinase): involved in, ISS

Genes annotated directly: involved in, IEA (4):
PGAM5 RIPK1 RIPK3 TRPM7

Further genes annotated to more specific terms (5):
TLR3, MLKL, FADD, TNF, FAS

GO term: necroptotic process
A programmed necrotic cell death process which begins when a cell receives a signal (e.g. a ligand binding to a death receptor or to a Toll-like receptor), and proceeds through a series of biochemical events (signaling pathways), characterized by activation of receptor-interacting serine/threonine-protein kinase 1 and/or 3 (RIPK1/3, also called RIP1/3) and by critical dependence on mixed lineage kinase domain-like (MLKL), and which typically lead to common morphological features of necrotic cell death. The process ends when the cell has died. The process is divided into a signaling phase, and an execution phase, which is triggered by the former.
Identifier: GO:0070266
Synonyms: RIPK1-mediated regulated necrosis
Parent terms: is a programmed necrotic cell death
Child terms with annotated genes: necroptotic signaling pathway (7); execution phase of necroptosis (2); ripoptosome assembly involved in necroptotic process (2)
